PMC6547541-13059 2019 1713 MOESM2 ESM.xlsx-Betw DN-Unnamed 38
Homo sapiens, Enrichr library Rummagene signatures

Study: PMC6547541
Set type: gene sets mined from supplementary tables of open-access papers
Resource: https://rummagene.com/

Labelled down (166):
ESRRA, MSX2, USP16, SMO, IGF2, TRADD, RNF40, PBX1, TICAM1, SRPK1, TRIM32, SRSF8, SREBF2, MRTFA, SLC9A1, SLC22A16, JUN, MECP2, NUCLEOLIN, HSBP1, LEPR, SMARCC1, PSMD2, IRAK1, XRCC6,
SFRP5, RAB11B, SCRT2, SYNPO, MED1, ZC3H12A, KCNH1, NR5A2, MYT1L, SNCA, ERBB2, ELK3, SMARCA4, TANK, RALA, RBPMS2, NFKB2, RAB6C, YWHAQ, PKHD1, TAPBP, IRF7, TRIM38, RNF144A, MYD88,
RAB6D, FEV, MATR3, NEK4, HNRNPUL1, SYT13, HAP1, SKP1, ERF, ZNF593, ZNF444, HIF1A, PSMD3, SAV1, NFKBIB, POLDIP3, PRKAR1A, TMEM45B, PRKRA, SIGMAR1, MNT, TCIRG1, SZT2, SDF4, INPPL1,
SNRNP70, NEUROD1, SOD2, VPS72, MECR, GTF2H4, THUMPD3, SSB, MYBBP1A, RELA, LSM14A, MAF1, PIH1D1, RBM14-RBM4, YTHDF2, WDR5, SAP18, PARP10, GSPT1, YAP1, SMAD1, NUP85, PAWR, PIWIL2, ZNF207,
RAB2A, LMO4, SUPT4H1, NCOA4, SNRPN, MAP3K5, TRAF7, GATA2, PINK1, RBM14, F2RL1, INSM1, TUBB4A, TTYH3, GRB2, SMARCB1, SNURF, SFPQ, TP53INP2, SEPHS2, MUC1, HSF1, PRLR, GRIN2A, HNRNPR,
TGIF1, ZBTB7A, TNIP1, RUNX1, ESR1, HEXIM1, NR1H4, ZBTB42, JUP, SIX2, PSMB10, TRIM9, PLA2G10, PNMA2, TRIM25, PSMD7, TRPV4, PTPN22, IARS1, PIR, RUVBL2, ZP1, TADA3, RAB6A, LMNA,
SRSF9, WWC1, TM9SF1, KARS1, TAF6, PRRX1, RTF1, MAN1B1, NSD3, HNRNPAB, HMGA1, MED12, PIP4P2, SMAD6, POLD4, POLD1
